# phosphoglycerate mutase activity

Organism: Candida tropicalis MYA-3404
Source: Gene Ontology annotations
Aspect: molecular function
Evidence codes: IEA electronic annotation

Catalysis of the reaction: (2R)-2-phosphoglycerate = (2R)-3-phosphoglycerate.

Genes annotated directly (2):
- GPM1 (phosphoglycerate mutase): enables, IEA
- GPM2 (Gpm2p): enables, IEA

Identifier: GO:0004619
Synonyms: PGM
Parent terms: is a intramolecular phosphotransferase activity
